ZIPIC (Zinc-finger protein interacting with CP190) (part 2 of 2)
Drosophila melanogaster, GTRD 18.06

Method: at least one ChIP-seq meta-cluster of the factor in the promoter, -1000 to +100 bp from the transcription start site

Bound genes, continued:
Etl1, CG31729, lilli, rsh, CG43064, CG42331, mt:Cyt-b, ERR, Rab26, Nmt, Ask1, Syx6, RagC-D, CG4572, Art3, Pep, tyf, beta-Man, Uhg1, Pus10, pre-mod(mdg4)-V, PolI, CG5664, svr, asRNA:CR46107,
Marf1, CG14676, CG10137, CG13784, RpL14, Rad1, CG14968, CG7148, hebe, ND-AGGG, CG11537, FucT6, Prosalpha2, x16, CG8675, alien, CG13775, Vang, lncRNA:CR45509, CG3104, trbd, Mks1, CG1677, pre-mod(mdg4)-G, ana1,
RpS5a, CG9257, CG2906, rpk, Mesh1, CG8176, DAAM, Hr39, CG6511, RNaseZ, S, Usp39, snoRNA:Or-CD11c, Hers, Tpst, Pex13, her, mir-2496, CG17600, Scgalpha, asRNA:CR45481, Paip1, y, Vps53, snoRNA:Me28S-U3344a,
bcd, CG10527, lncRNA:CR43151, 14-3-3epsilon, sloth1, nxf2, CG8728, CG42748, Gdi, CG42724, CG3009, bai, CG1620, tho2, blw, CG14130, Ccz1, Spt20, tapas, Pldn, Hydr1, CG13185, Atg8a, ValRS, TAF1C-like,
CG9855, Cyt-c1, CG8093, Kpc2, HP1b, Tom20, z, Pcmt, Pura, Tsp86D, Bap60, CG32708, mahj, CG14561, CHES-1-like, Ctr9, Haspin, CG10959, CG13204, Agpat4, CG33017, CG2887, l(2)k09022, CG14829, Mrgn1,
PIG-T, Hs6st, CG11807, Ahcy, Pih1D1, CG3594, SF2, CG13671, PrBP, LysRS, CG15142, RpL27, CG34231, PIG-K, CG14120, CG1571, ND-B12, Nca, Stat92E, lncRNA:CR45463, lncRNA:CR43241, lncRNA:CR44809, CG9609, lncRNA:roX1, Patr-1,
Trc8, mol, CtsB, Gs1, RpS15, rec, CG4174, CG17002, Trmt61, CG45218, CG13531, RpL35A, Nup50, CG9752, CG18549, CG5500, Tsp42Ee, snoRNA:Me28S-C3227b, Ndfip, Mbs, mir-4910, SkpB, Als2, Rpn6, FBgn0265190,
Mppe, CG18281, Rpn5, Snoo, MRP, MED23, Ace, Mgat2, CG8321, Prat, CG16890, Surf6, Wdr92, Nadk2, Ssl, Zwilch, CG9917, CG12862, sfl, GPHR, fbl, RpL27A, scrib, Rat1, Saf6,
CG6073, SLIRP2, Trm7-32, Iml1, Karybeta3, blanks, Plod, Dph4, SdhB, CG30122, indra, CG9578, CG32107, MED15, CG3436, CG32452, hay, COX5A, mRpL33, Sap130, Arf6, c12.2, Ing3, CG32276, CG7943,
asRNA:CR46038, CG12219, CG32573, CG18343, Rbf2, RabGGTb, Cyp6v1, TfIIS, CG17625, CaMKII, Ack, CG1951, lncRNA:CR45289, Pis, Vsp37A, mod, CG33792, Dis3, NaPi-III, CG30015, CG1105, CG16952, dmpd, CG11815, CG5937,
Vps28, alph, MSBP, mRpL45, AGO1, pim, RpS8, Nadsyn, CG2614, snoRNA:229, Mtap, CG7215, asRNA:CR46093, PGAP5, CG31347, CG7974, wap, Atg18a, CG10177, CG5808, CG7878, Ada2a, CG6628, CG12910, pyx,
fs(1)h, ND-23, RnrL, Mapmodulin, Mocs2B, CG7791, Abl, stas, Gyc89Db, thoc5, NiPp1, CG8281, CG2200, Rpn13, Sans, CG43055, pall, CG44422, gw, lncRNA:CR44078, Atf3, mge, lncRNA:CR44994, CG10343, CG17929,
aPKC, Sumo, msl-3, vsg, CG7755, CG11444, CG12863, MED6, Dera, snoRNA:Psi28S-1135a, CG7997, Targ3, CG3625, CG5757, CG11686, mtsh, PolA2, CG31041, CG17202, MTA1-like, lncRNA:CR46008, Appl, ova, mir-9381, IFT20,
Ttc19, Tbc1d8-9, CG2852, CG45691, CG3045, Cdc14, nuf, rdgBbeta, Vha26, asRNA:CR43809, ytr, CG32856, MED7, MED22, enc, CG42404, Dhpr, NaCP60E, Nup133, SecS, Sc2, CG5946, Nup58, CG12861, CCT7,
CG33169, Pi3K21B, Atg14, Pnn, Trpm, Polr3A, glu, lncRNA:CR43130, CG15653, RhoGEF4, EloA, PRL-1, glo, mRpL49, Srg3, eff, eIF2Bdelta, CG3225, Larp4B, CG3803, CG5339, CG5080, CtsF, boi, CG33177,
Lipt2, scramb1, Sry-delta, twin, Orc4, CG34250, asp, CG45049, px, pll, Ubc2, CG7227, CG15117, lncRNA:CR45352, cerv, mRpL16, CG11771, PIG-B, 14-3-3zeta, Miro, Gk1, yrt, Su(z)12, Tis11, CG17493,
ND-B18, Ibf1, CG32409, CG31776, C3G, sta, PAPLA1, Hmt-1, CG2225, nst, Tudor-SN, CG31111, Syx5, Brca2, Prx2, lncRNA:CR43408, CG10803, Grip71, out, CG11414, CG11141, Syx1A, Drep2, Glyp, CG7326,
CG10809, Mgat4a, Yeti, Mcm6, rdgA, CR33222, Nrg, chm, RpS17, Eogt, CG1307, CG5065, dap, asRNA:CR45164, CG14645, CG46311, CG10116, CG15533, CG6650, nod, Frl, POLDIP2, CG15514, TP53INP, Ciz1,
goe, CG12182, CG11737, Dgkepsilon, CG15019, Atg18b, CG45086, CG5478, cal1, lncRNA:CR45181, CG32599, pzg, CG9630, put, PhKgamma, Lcp9, mRpL4, CG6685, Ccm3, Syt14, Tbcd, CG11123, CG7881, Isha, bbc,
Regnase-1, Fbl6, Caf1-105, CG14767, Raf, Idh3a, CG45089, CG11417, Kmn2, RpL32, CG15317, Pgant6, snoRNA:Or-CD11b, CG34345, CG13339, CG32095, amrt, drosha, Rpp25, Plp, frj, Df31, prg, Tpt, cbc,
CG9776, CG1671, Rev1, CG40472, PPP1R15, Aduk, CG8188, CG12107, EMC1, CG41128, CG12986, Tace, Cyt-c-p, Tcs5, CG42806, grnd, kst, pit, gol, Nin, BigH1, CG3631, Rab30, Bin1, rno,
RpL29, CG13806, CG9727, Patj, Phk-3, Eb1, CG30291, Rab32, lncRNA:CR44068, WRNexo, PSMG1, sncRNA:641, CG31626, Tusp, su(sable), Mnt, CG9393, larp, hppy, Sas-6, Ravus, FBgn0058178, CG11409, asRNA:CR46020, qless,
CG34175, Tgs1, Nulp1, anne, ptc, drpr, CG7600, CG2736, Bre1, CG4286, Snap24, piwi, gpp, fal, CR43158, Cpes, E(Pc), htt, CG13601, asRNA:CR45479, Glys, CG7611, CG6674, lncRNA:CR42861, ana2,
CG8089, Apl, Caper, sstn, or, Ubc10, Rubicon, RhoGAP68F, Trf2, CG13807, CG2656, snoRNA:Me18S-C1831, ACXD, CG8839, betaGlu, CG7275, mst, CG12084, Nadk1b, CG12093, Kdm3, aus, Ccdc85, asRNA:CR46070, Cdk2,
CG1092, Mmp1, Pp4-19C, Galphao, asRNA:CR43425, so, Zaf1, Ifrd1, ssp2, RpL40, rho-7, CG9784, milt, CG13367, CG31937, NHP2, CG3919, Mical, CG3548, grp, CG10348, CG9300, asRNA:CR45928, Saf-B, CG42568,
spidey, Trl, MED10, CG10638, CG31021, Rbf, tefu, JMJD6, LSm1, shtd, lncRNA:CR44619, CG7785, Pfdn6, CG11523, Tak1, CG5726, tzn, gem, snRNA:U5:35D, Tsen2, GlnRS, gro, kay, Ak2, Arp10,
Cf2, pps, GABA-B-R2, CG2931, FBgn0261014, Ankle2, cic, Su(Tpl), ZIPIC, Rcc1, ppk29, CG7091, mtd, DUBAI, ced-6, Drsl6, JTBR, MCPH1, CG7394, RpL22, CG8155, CG45099, CG45066, M6, tara,
Alg-2, snoRNA:Psi28S-1232, mRpS11, Vps36, tth, CSN8, Irk1, ScsbetaA, HP4, garz, CG3505, Fkbp14, CG5787, Khc, Atg5, Vps16B, CG12054, CG32263, CG6878, lncRNA:CR45670, COX8, CG3704, Tsen34, en, Asx,
Pex19, Grx3, l(2)dtl, CG10336, CG43342, TSG101, eIF3k, mRpL1, lace, Indy, JMJD4, CG33062, RpL23A, asRNA:CR43864, BTBD9, CG31957, CG31251, SA1, CG12237, CG6729, p24-1, CG5112, Kap-alpha1, CG42239, agt,
sofe, Git, CG2186, Golgin97, CG5986, ATPsynbeta, RAF2, CG4927, GMF, TBC1d7, CG6885, CG9902, LanB1, CG7044, beta4GalNAcTA, Nrx-IV, COX4L, CG34140, CG3430, D2hgdh, Tfb1, Mekk1, Rpp30, Grp170, strat,
CG9922, Polr1F, pasi1, Spt6, Spp, CG13630, CR15280, CG6707, Nasp, CG12895, Rab40, CG13955, tsr, CG10417, snoRNA:Me28S-A2113, CG42324, Taf6, Secp43, c11.1, CG2126, lncRNA:CR43808, regucalcin, RhoGAP93B, brk, ast,
vir, Herp, RFeSP, Ip259, Sf3b1, CG12010, CG12929, Mkp, CG5026, Naa40, RfC38, conv, velo, hng1, mam, mRpL47, vis, Tao, CheB93b, NdufV3, CG17598, CG11593, Aven, Sirt1, Atg2,
AspRS, lncRNA:CR43763, cpa, lncRNA:CR44831, Ge-1, grau, ey, btz, CG4440, smo, CG10543, crc, Dpy-30L1, asRNA:CR43916, Rab21, wcy, Smyd5, TfIIA-S, Hacd2, Hsf, RpL24, CG10026, Tango9, CG8837, Zfrp8,
CG33791, nanos, mud, mt:ND4L, CG12134, CG16719, CG11583, Tapdelta, CG12096, B4, BBS1, stc, spn-E, Ipo9, Rab39, CG12241, mars, Psf2, Rad17, unc-5, snoRNA:Psi28S-2648, Cpsf73, Tnks, CG31360, pre-mod(mdg4)-I,
CG3847, lncRNA:CR43643, Yod1, Gos28, par-6, CG15312, RluA-1, SLO2, osi, CG1532, CG1703, CG14762, Ptp61F, CR33221, Uhg5, Ubr3, pre-mod(mdg4)-J, GalT1, CG5653, roq, vnc, xit, dob, CG10286, PIG-N,
eRF3, Alg11, qkr58E-2, CG5149, CG31368, PGRP-LD, SIDL, Start1, Gprk1, Gapvd1, JMJD7, CG32706, CG15536, CG9018, l(2)05287, Ccp84Ag, Pop1, CG3862, Hsp68, lncRNA:CR45298, CG9915, CG32270, CG10444, twr, Rb97D,
CG7065, BNIP3, Ssdp, CG17486, MFS17, sky, RfC4, FLASH, CG11200, Deaf1, CG7840, RPA1, eEF2, Nf1, FBXO11, CG17162, cv-2, Pi3K92E, CG8833, l(1)10Bb, CG8635, shot, l(3)05822, Pi3K59F, Hip1,
Phae1, CG30161, FBgn0028974, Corin, CG11267, CG33228, trk, Ldaf1, CG5543, BubR1, NFAT, tko, Mettl4, FBgn0261381, mRpS16, Papss, CG11456, lncRNA:CR44662, ena, CG44000, mRpS10, Gas41, Mal-A2, tRNA:Trp-CCA-2-5, galectin,
l(2)k09913, Dok, Cyp1, lncRNA:CR42657, Dcps, CG4239, Naa20A, Trmt112, lncRNA:CR44092, bigmax, sigmar, Phf5a, CG32066, Mondo, for, Arglu1, CG18011, CG14903, mth, RpL5, CG3368, mir-11182, Der-2, RpL15, CG17803,
HmgZ, Upf2, Sec71, CG6094, CG31974, CG13123, lncRNA:CR43995, HUWE1, Aatf, asRNA:CR45874, La, CG4554, CG8405, CG17266, Grl58a, Pur-alpha, CR43142, CG13177, RecQ4, CG17230, jub, CG30394, MtnA, dmt, mir-100,
Tspo, Helz, CG31689, levy, CG31743, CG5902, wdb, NKAIN, Coq5, Kdm5, SpdS, Pak, Rint1, Shmt, Sulf1, cni, CG4612, l(3)mbt, CG7029, CG17068, MRG15, mir-4944, ND-51, AMPKalpha, CG12713,
X11L, crok, CG6051, GlyRS, Prx6a, snoRNA:U49:66Da, FBgn0259705, COX4, CG43329, CG11127, Aps, Cortactin, Sin3A, NELF-B, CG4360, nmd, CG17129, CG4820, FBgn0040237, CG9921, CDK2AP1, CG31344, Spt-I, tHMG2, E(var)3-9,
bel, CG34308, Dh44, CG15199, wg, CG13926, Nak, mEFTu1, CG14036, sba, Taf13, Tfb5, Polr1E, TfIIEbeta, Cse1, CG30427, san, mir-4974, Psa, BORCS7, sub, chn, CycB3, E5, CG12746,
Rpt6, snoRNA:U49:66Db, CG17019, CG16854, Mtr4, Zip48C, wfs1, CG9084, ND-20, tsu, CG7156, fsd, CG12121, CG14817, rtv, emei, lncRNA:mimi, CG14314, rempA, UQCR-14, lmgB, CG8526, Nup107, Klp67A, CG10561,
Arp2, CG3651, CG13365, lost, Spps, CG8531, Lsm10, Hrb87F, cactin, CG7987, CG33096, CG5828, mRpS31, CG33095, CG12118, CG11052, CG9304, CG31431, CG9114, CG43675, CG11168, CG12128, Syngr, Arc1, CG30094,
Ubr1, imd, Rlip, ATPsynB, CG17683, mRpL22, E(spl)m3-HLH, Tlk, Scm, snoRNA:Me18S-C1096, Rac1, bon, lncRNA:CR44985, CG34195, Usp2, TfIIB, Bx42, por, GLaz, OXA1L, asRNA:CR45806, COX7B, snRNP-U1-C, CG8664, drongo,
Vps13D, Sirt4, Sps2, pre-mod(mdg4)-K, mRpL3, Ae2, tos, RpL28, MAPk-Ak2, ldbr, lig, exu, B52, JMJD5, Nop17l, Dip-B, CR18217, MED21, CG2691, bs, ND-15, nocte, Uhg3, Ykt6, CG9171,
Boot, CG31342, pre-mod(mdg4)-L, snoRNA:Me28S-U2134b, HP1D3csd, MEP-1, ND-B22, CG10600, FBgn0015393, asRNA:CR46262, nAChRalpha7, CG2790, Hmbs, CG43886, CG4080, Dbp45A, CG7857, CG30289, TORIP, Tomosyn, CG14374, CycD, CG1233, GatA, snoRNA:Psi18S-1377c,
egl, CG5281, FER, timeout, Rpt1, Pms2, CG10254, CG1116, mRpS17, snoRNA:M, CG32221, fax, CG11125, UbcE2M, Fibp, CG10948, Ank, Pal1, kat80, prel, Duba, CG32679, CG5934, Dh44-R2, CG1074,
Prp39, side-VII, Jra, armi, SelT, tej, eIF1, CG32104, IleRS-m, ATPsynG, CG31948, CG34315, snoRNA:Psi28S-3308, lncRNA:CR45668, sxc, Flo2, ocm, CG5886, Nmnat, janA, CG34133, CG2269, CG33331, BORCS6, CG15715,
CG32061, CG9150, stil, Pi4KIIIalpha, CG17650, spin, nrv2, Rpt4, CG2147, Pu, CG13373, CG3008, l(3)L1231, lncRNA:CR45242, CG9945, CycT, beta-PheRS, lncRNA:CR45187, mir-4918, pix, Cdc5, PIP5K59B, Sec61gamma, Acyp2, CG5098,
CG8927, Cht2, CG14671, CanB2, chb, Clbn, Iswi, Cbl, Asap, b6, snoRNA:Me28S-G980, Syx17, Nup35, mRpL15, mir-3641, CG10353, bam, Ndc1, CG8026, tow, wdn, CG33995, lncRNA:CR44556, CG13014, didum,
Su(var)3-3, Paip2, moi, asRNA:CR45264, CG6153, chinmo, CG10565, Sras, Trs23, Pde9, snoRNA:291, GABPI, kel, Ubc4, Ugt37A2, slx1, Smyd4-4, Rnp4F, cnir, CG30105, CG8478, Bug22, beta'COP, PIG-C, dom,
retm, Orc3, HPS4, CG17746, MFS16, pre-mod(mdg4)-U, ago, Pits, asRNA:CR45969, Cyp40, CG10802, opm, AP-2alpha, CG31457, CG10866, CG11170, Ts, zetaCOP, lin-52, pcm, UQCR-Q, tRNA:Ala-CGC-1-2, COX5B, Or85f, HSPC300,
CG45069, D1, MED30, tRNA:Ala-CGC-1-3, krz, His3.3B, Lnpk, Galphaq, NANS, Eno, mir-4949, Oatp30B, Or67b, pre-mod(mdg4)-AE, tweek, Rheb, Rip11, Tmem214, MFS3, CG32313, CG14650, Cht11, Swt1, PDCD-5, kdn,
Larp7, lncRNA:CR45251, CG5721, CG17168, kcc, Hap40, CG14435, CG9215, Rab4, Tbc1d22, CG5567, Bsg, Pdp1, CG4210, CG33632, CG1486, d4, ctp, Orc2, CG42391, CG43163, ebi, GstE14, heph, primo-1,
Ppa, fz, Adar, CG43322, mod(mdg4), hrm, RpL38, Elba2, CG8202, mir-318, Naa30A, CG17249, CG42588, Nelf-A, CG10214, msl-1, Neb-cGP, abs, CG42700, WASp, Tpc1, Gyc76C, MED26, CG6583, CG6325,
Eato, RpL23, fzy, CycH, Blm, unc, Tdrd3, witty, dlp, Pi3K68D, CR44839, yem, Oga, Sfp24Ba, CG7483, Rad23, Rbbp5, CG32832, Ent1, CG3448, CG14135, pod1, COX7AL, Fak, omd,
brp, egg, mei-S332, Ino80, dgt6, snoRNA:Me28S-A774b, Mthfs, DnaJ-60, RpL3, CG15465, scaf6, CG12012, RpS13, CG34132, CG6299, CG14864, cnc, CG7963, CG31917, Cox17, SCAR, eEF5, CG8031, snoRNA:Me28S-A3407a, Pcyt1,
Vps13, FBgn0086047, Ilp5, sncRNA:CR43701, CG6724, Gp210, Rrp42, niki, mir-995, CR43361, CG14244, FBgn0039959, jumu, Lar, CG4537, CG13609, CG9626, Golgin104, Rrp5, snoRNA:Me28S-C2645a, Ogg1, Sxl, BaraB, RpL41, Noa36,
sut4, mad2, Unc-115a, Pef, gus, ox, mRpS29, Arfrp1, Mfap1, Nop56, e(y)3, Evi5, CG12617, wrm1, Nup75, CG2246, CG8209, lncRNA:CR33963, CG12104, nxf4, CG34203, Src64B, CG1902, RpS14a, crim,
Nxt1, Ak6, snoRNA:Or-aca4, msk, Tmf, ro, mre11, CG11178, PIG-Q, CG4704, Sry-beta, CG42553, CG32767, Pus1, CG33695, pain, zuc, Caf1-180, Sf3a2, CycC, Ubc7, CG4884, Hml, Chi, CycB,
escl, ZnT77C, snoRNA:Psi18S-920, CG43102, swm, HINT1, Su(var)205, Zir, MYPT-75D, CG17896, mRpL55, CG13994, Meics, Sgf11, p23, lncRNA:CR44677, Rbsn-5, CIAPIN1, cno, Sirt2, asRNA:CR44019, CG1172, CG14694, GlcAT-I, Or23a,
Rab35, Mef2, PGAP2, Opa1, CG15528, CG3626, Strump, Trm7-34, InR, ssp3, CG13667, CG11920, Sap47, scra, CG7907, MAN1, mbt, dnk, FBgn0263755, mtSSB, CG2694, RpS2, Vha100-1, CG7099, CG6465,
SMC6, pre-mod(mdg4)-Z, puf, Liprin-beta, CG16749, Rnf146, Sec13, tHMG1, SKIP, Sod2, CG1737, Irp-1A, eIF3f1, CG1309, CG7137, dUTPase, CG15892, Hmt4-20, SmE, RpL19, chico, Polr3C, CG15256, Vamp7, msn,
CG9426, CG33170, CG3698, CG15213, csw, Afg3l2, Ufl1, snoRNA:Psi18S-1377d, msps, ATP6AP2, Abcd3, CG33298, RpS28a, CG1648, CG30392, Su(var)2-HP2, osa, c12.1, Ulp1, CG1764, a10, CG8516, CG4789, Odj, mRpL39,
CG31279, Hmgcr, CG33155, Smn, Rbpn-5, Patronin, Mnn1, CG30344, RhoGAP1A, Polr1C, ND-18, Non1, Chchd2, chic, CG14683, STUB1, Hsdl2, Dyb, ghi, pre-mod(mdg4)-B, Nup44A, Drsl1, CG3815, Cpr, CG34054,
pst, IntS14, Adss, CG43103, mxt, Tip60, CG6179, hang, fs(1)K10, Sos, CG17855, CG15025, mbm, CG43341, Ndae1, CG33465, Taf2, cana, cpo, CG13392, Rpn2, lncRNA:CR43387, Plc21C, Tango2, DnaJ-1,
AIMP2, zf30C, Gk2, snoRNA:Or-aca3, Ttd14, CG4364, asRNA:CR45891, PCNA2, CG3184, up, Acadvl, Wdr33, betaTub56D, ash1, Scamp, hop, schlank, Dbp80, eIF5B, CG13551, snoRNA:Psi28S-2149, Cadps, RpS18, ec, sel,
CG1492, CG7484, MED24, yps, SNF4Agamma, CG8520, CG12099, CR44383, Sfp26Ad, Naa80, DMAP1, CG14377, CG7101, Ccdc114, kraken, Srp14, CG8401, ssx, Arp1, CG42637, Uck, shg, Bap55, Syx18, Pcl,
asRNA:CR11538, nero, dah, CG6230, Ir52b, Nup160, Pdk, blp, slim, CG14966, Cyp6u1, Taz, p115, Sgt, bdg, colt, Glg1, IFT52, Jon65Ai, ReepB, Pino, CG4281, CstF64, Sar1, Nmdmc,
Oda, w, Eip75B, Rok, ctrip, Tnpo, RpS14b, CG9132, CG42811, hyx, CG12698, EndoB, RpL10, mip130, D19B, Moe, CG10232, lncRNA:CR46258, SelG, P32, sals, CG5989, RhoGDI, CG17207, atos,
Edem1, CG3021, Shark, CG6664, CG5439, mei-218, lncRNA:CR44693, cyst, DNAlig1, Dus1, lncRNA:CR45602, CG4751, Usp5, Snx16, oc, Oseg5, snoRNA:Psi18S-1275, Alp1, Gr61a, CG4627, CaMKI, Idi, CG7115, CG11089, Vsx2,
if, CG32202, tRNA:Trp-CCA-2-2, CG15710, sordd1, CG33229, CG42613, Top3alpha, elm, EMC8-9, mor, RpS10a, Srrm234, ics, CG32264, cyp33, l(1)G0289, CG4036, CG8861, sle, Panx, SC35, Zip99C, sol, Pfdn5,
CG9302, hng2, mlt, Ent2, Pdss2, Iru, CG31510, cindr, FBgn0259979, Nup98-96, CG6621, Ced-12, Argp, asRNA:CR45873, CG2076, Tap42, CG9240, phtf, pug, IleRS, slo, bdwf, CG11333, CG44303, Lac,
mRpL11, asRNA:CR45714, Rtf1, su(w[a]), Dlic, CG42747, mRpL40, CCT4, Tango6, CG40045, Urm1, dgt3, CG10324, PXo, pre-mod(mdg4)-C, Lasp, CG10366, CkIalpha, lncRNA:CR46064, CG7386, CG31875, CG5056, CG5180, Nup43, pico,
asRNA:CR44169, CG7985, GCS2alpha, Girdin, Rtc1, CG31174, CG42671, Nt5c, Chc, qkr58E-1, Cdc7, CG6231, sno, Nepl8, Bro, FBgn0259704, CG1662, CG16986, CG12112, Dark, eIF3e, CG43107, CG9281, Nnk, blot,
VhaM9.7-b, CrebB, Tmx3, CG40228, Tgi, CG33332, CG5004, Mvl, Csl4, eIF3j, sax, mRpL38, lncRNA:CR45939, Letm1, Nuak, TTLL4A, bisc, Sugb, GCC88, Hacl, CG42535, Sox14, dpr2, CG32301, CG4972,
gukh, dock, CG8924, CG42788, Lamtor1, Zif, CG42271, Hrs, Ero1L, jar, dgo, ND-13A, CG6154, eIF4G1, TfIIA-L, Cmtr1, CG13001, l(2)SH0834, Arms, MED19, CG2991, asRNA:CR44381, orb2, DCP2, Chrac-16,
Clp, Spf45, a6, asRNA:CR44960, CG18749, Tim17b, tmod, mRpL54, CG9933, CG4951, CG10433, Cks85A, nudC, Syp, Rcd-1, PAN3, viaf, Dph2, l(2)k01209, gfzf, CG6340, Fhos, SkpA, CG33494, FoxK,
CG10581, Arts, CG42495, CG9590, CG18048, CG11808, Dlg5, CG6171, DCTN1-p150, PIG-V, HemK2, CG15011, mt:tRNA:Thr-TGT, CG32640, Rbcn-3B, lncRNA:CR44410, CG42699, lncRNA:CR42646, betaggt-I, CG7988, CG2063, Gem2, Hyls1, Diedel, CG43062,
eyg, fand, CG31886, PlexB, CG18809, CG31516, sty, bsd, CG32318, mRpL48, Vps2, Tsp66E, LeuRS-m, Mtmr6, CG10376, CG8736, Cals, spag, Dhc64C, CG32436, CG6425, snoRNA:Psi28S-3342, nan, FBgn0014002, Sf3a1,
tok, Wbp2, Pdp, Rab23, Cpsf100, CG2701, Arf1, CG9988, prod, ABCB7, Aladin, GC1, mus304, CrebA, Atat, Gnf1, CG4511, nonA, Z600, CG31637, CG1103, Cubn2, CG3557, Vha68-2, CG6023,
Dpm3, Glo1, CG12253, tra, FBgn0267912, rdgB, CG6788, CG8788, kuz, tay, kra, simj, mxc, CG34376, ATPsynE, FBgn0037636, NijB, RpS27A, Med, CSN6, Rac2, RpS27, CG5013, MED9, CG5823,
Ptp52F, Exo70, yellow-f2, CCT1, lt, lncRNA:CR44507, CG9662, CG30349, Pp1alpha-96A, asRNA:CR44168, Polr3D, FBgn0052226, CG5674, CG4199, mir-34, Dsp1, Sirt7, dgt1, Orai, Mcr, nahoda, CG32425, CG6276, CG15701, lncRNA:CR44392,
amon, Sys1, Argk1, Rnf11, CG11396, lncRNA:CR43987, hpo, Veneno, CG11788, obe, CG6294, CG6928, CG13623, CG30274, Nlp, cutlet, CG45073, mir-4911, CG2082, CG32243, Top1, lncRNA:CR43700, CG13326, PIG-X, CG3618,
Roc1a, Jwa, CG42518, stac, ClpP, fest, eIF2A, CG8569, Spn, CG13065, Art7, Gr47a, Cpr50Cb, Arfip, Rsf1, r2d2, CG7824, nesd, Ack-like, Dip-C, ND-B8, Prosalpha3, CG32625, Ccdc58, prage,
CG3402, ppan, CG8677, Eh, Elp5, CG18766, lncRNA:CR44784, squ, CG4970, lncRNA:CR43644, fliI, CG34396, CG2924, PolE2, CG34290, CG8191, CG17660, ecd, ttv, Prp3, nAChRbeta1, lectin-28C, beag, CG7728, CG31122,
NtR, Rrp4, CG17776, SERCA, Cul2, CG14478, CG9667, LIMK1, Nse4, meigo, Lint-1, Shc, unc-13-4A, mia, MESR4, mei-41, Atxn7, Cerk, Mvb12, asrij, pins, GluProRS, CG9269, CG6761, mora,
CG30156, Bx, CG34150, CCT3, PolA1, mRpS6, Idh3b, Polr3K, hpRNA:CR18854, lgs, Cog2, Ripalpha, CG13319, eIF3b, Hsp27, PCNA, su(f), CG31915, Trxr1, woc, FBgn0260441, wde, sncRNA:649, mthl2, asRNA:CR46104,
lncRNA:CR44417, sra, Prosbeta6, Gapdh2, snoRNA:Psi18S-996, Hexo2, OstDelta, CG7950, Afti, CG46339, Hil, Nap1, DIP-zeta, Cka, CG15771, Prx4, CG13742, wake, CG17778, CG12849, SAK, CG14710, AspRS-m, Taf8, CG10171,
CG17127, CG2218, Invadolysin, CG5916, lncRNA:CR44440, CG17328, CG6428, peng, CG10139, Ctu2, CG16812, CG2247, Ype, CG14321, Socs16D, UQCR-C1, CG5162, GCC185, HDAC6, CSN3, stau, EndoG, CtIP, MED14, Tm1,
CG8298, Rho1, Ppox, SMC2, CG10979, Sema2a, wol, Smug, SelR, Sas-4, Orc6, lncRNA:CR44103, Atox1, CG11248, da, CG6800, RhoGAPp190, Ada, CG12702, heix, Pmi, KLHL18, RpL37A, Nmd3, CG18004,
CG8545, AIMP3, Tmem43, Mrm2, Asator, GAA1, Nufip, Cap-D3, Sec20, fry, CG16717, IntS6, CG4707, qkr54B, RhoU, Rad60, Ssu72, loco, snoRNA:Me28S-U2134a, CG10307, snoRNA:Me28S-A982a, Tim8, Uev1A, RpL30, ftz-f1,
CG1910, mir-2501, Parp1, CG11357, Irc, MCTS1, CG13603, CG2202, mbc, Cnx99A, ND-19, Pop2, CG42340, CCT5, Nmda1, CG9346, CG4455, dare, CG14712, CG6013, lncRNA:CR44966, Ptpmeg, Psf1, toc, Trp1,
Hsp83, ppk5, CG6254, ZAP3, Abp1, gzl, CG15742, Sse, lncRNA:CR44762, HisCl1, CG1812, stwl, CG9861, trbl, CG7772, Pif1B, pre-mod(mdg4)-O, Taf11, Tpl94D, Sbat, Gmer, Eaf6, Sara, RhoBTB, kri,
asRNA:CR44982, CG3652, Remo, CG44249, lncRNA:CR44100, lncRNA:CR42549, CG14545, RanBPM, Srp68, CG1896, shrb, MnM, Dlc90F, Rab27, alc, lncRNA:CR45117, rumi, CG16953, CG10947, mldr, eIF4G2, CG1640, krimp, Csp, l(3)psg2,
Ac78C, Nuf2, CG15237, CG17681, p, CG4622, bc10, CG10589, Dlip2, BEAF-32, mim, E2f1, Acn, CG32554, CG7707, Pgk, HisRS, Rhau, ND-39, eIF3i, Pp2B-14D, Set, CG13192, CG31709, ATPsynO,
BuGZ, atl, Fis1, Pgd, mfrn, mir-4942, Gar1, CG43783, CG5214, Ice2, mRpL17, Cpr65Ax2, rgr, CG18661, Charon, CG7806, tRNA:Trp-CCA-2-6, CG6805, RtGEF, Dpit47, CG8441, btn, oys, Pli, row,
tRNA:Thr-TGT-2-2, Mpcp2, CG45105, scat, RhoGAP92B, eIF4E6, CG18609, DEF8, CG8032, snoRNA:Or-CD11a, pdgy, acs, Try29F, ush, Nacalpha, CG34033, FBgn0031821, mir-1008, wuc, siz, SA2, eIF4H1, RpLP2, CG31800, TMEM216,
Act5C, CG42680, CG13032, Arl2, CG17163, CG10681, Nup358, Alg2, Gem3, CG14990, RanBP3, Pym, Itpr, Phm, Nhe2, pre-mod(mdg4)-X, Tbc1d15-17, mle, COX7C, PAN2, HtrA2, Fatp1, CG5676, Trf4-1, CG5708,
CG11885, lncRNA:CR45717, CG17712, CG18449, Ipp, how, BckdhA, CG6282, cg, TRAM, Apc, Art1, CG32808, Lpin, CG8230
